CCL17
Homo sapiens, miEAA, miRTarBase mature

microRNAs (2):
- hsa-miR-128-3p
- hsa-miR-148b-3p
